Gene set: GOMF_DNA_BINDING_DOMAIN_BINDING
Species: Mus musculus
Database: MSigDB 2026.2.Mm, GO molecular function
Description: DNA binding domain binding
Exact source: GO:0050692

Members (5):
Prox1 Rxra Pparg Armc10 Psmc3ip
